Organism: Mus musculus
Source: miEAA, GO Annotations indirect mature

microRNAs (2):
mmu-miR-425-5p mmu-miR-3470a

microRNA set: AP-type membrane coat adaptor complex (GO:0030119)
